Organism: Danio rerio
Source: ZFIN single-gene phenotypes, by affected structure or process
Aspect: biological process

Genes whose perturbation gives this phenotype (3):
- hes4 (hes family bHLH transcription factor 4): (decreased process quality) her9<uky2/uky2> ZDB-PUB-200711-8
- nr3c1 (nuclear receptor subfamily 3, group C, member 1 (glucocorticoid receptor)): (disrupted) nr3c1<mdi4/mdi4> (AB) ZDB-PUB-200712-4
- sacs (sacsin molecular chaperone): (disrupted) sacs<irc1/irc1> ZDB-PUB-250109-210

Phenotype: visually-mediated background adaptation
Any process in which an organism changes its pigmentation (lightening in response to a brighter environment or darkening in response to a dimmer environment) in response to a change in light intensity detected by melanopsin-expressing eye cells.
Identifier: GO:0120303
Parent terms: is a background adaptation
